Organism: Rattus norvegicus
Source: Rat Genome Database disease ontology annotations
Evidence codes: ISO sequence orthology; ISS sequence or structural similarity

Genes annotated directly (2):
- Asl (argininosuccinate lyase): ISO from OMIM; ISO from ClinVar PMID:10896281; ISO PMID:12408190; 3 more
- Poc1a (POC1 centriolar protein A): ISO from ClinVar PMID:25741868

Disease: argininosuccinic aciduria
An amino acid metabolic disorder that involves the accumulation of argininosuccinic acid (ASA) in the blood and urine.
Identifier: DOID:14755
Synonyms: arginino succinase deficiencies; Argininosuccinase Deficiency; arginino succinase deficiency; Argininosuccinate Acidemia; Argininosuccinate Acidemias; Argininosuccinate Lyase Deficiencies
Parent terms: is a urea cycle disorder
